# neuregulin

Organism: Homo sapiens
Source: Harmonizome dataset GeneRIF Biological Term Annotations
Set type: biological term
Association: gene-biological term associations from literature-supported statements describing functions of genes
Measurement: association by literature curation

Genes (22):
CDKN1B, CORO1B, CSPG5, EGFR, ERBB2, ERBB3, ERBB4, L1CAM, MIR145, MUC4, NRG1, NRG3, NRG4, P2RY2, PRKD1, RAC1, RNF41, ROCK1, SLC1A6, TNF, TRPV1, YY1
